Organism: Homo sapiens
Source: DIANA-TarBase v9

Targets supported by HITS-CLIP (45):
AFF4, ANKRD49, ASPH, BAZ1B, CCDC93, CHD2, CHD8, CIZ1, DHX8, DROSHA, ENSG00000256206, ENSG00000258653, ENSG00000259171, EPRS1, GNAQ, HLTF, INSIG2, KTN1, MACF1, MAPK6, MDM4, METTL15, MSI2, MTHFD2, NAA50,
PDS5A, PKN2, PRDX1, PSMA1, RASSF8, RHBDD1, RNASE4, RNF216, RSF1, RWDD2B, SEC23IP, SFXN1, SLAIN2, SMAP1, STT3B, TMEM164, TNRC6B, UBE2Q1, ZFR, ZNF410

microRNA: hsa-miR-9983-3p
